# Ganglioside GT2 (d18:1/24:0)

Organism: Homo sapiens
Source: Harmonizome dataset HMDB Metabolites of Enzymes
Set type: metabolite
Association: protein-metabolite associations by manual literature curation
Measurement: association by literature curation

Genes (39):
B3GALT5, B3GNT5, CD1A, CD1B, CD1C, CD1D, CD1E, CPTP, GBA2, GBGT1, GLTP, GLTPD2, GM2A, GPAA1, LBP, NPC2, PIGA, PIGB, PIGC, PIGF, PIGG, PIGH, PIGK, PIGL, PIGM,
PIGN, PIGO, PIGP, PIGQ, PIGS, PIGT, PIGU, PIGV, PIGW, PIGX, PIGY, PIGZ, PLEKHA8, PLEKHA8P1

Link: http://www.hmdb.ca/metabolites/HMDB12047
